Signaling By Activin R-HSA-1502540
Homo sapiens, Enrichr library Reactome 2022

Set type: genes taking part in a curated pathway
Resource: https://reactome.org/download-data

Genes (15):
ACVR1B, ACVR1C, ACVR2A, ACVR2B, DRAP1, FOXH1, FST, FSTL3, INHBA, INHBB, MAPK1, MAPK3, SMAD2, SMAD3, SMAD4
